Organism: Homo sapiens
Source: Harmonizome dataset PFOCR Pathway Figure Associations 2024
Set type: pathway
Association: protein-pathway associations extracted from figures in published literature
Measurement: association by literature curation

Genes (21):
- IRAK1 (interleukin 1 receptor associated kinase 1)
- IRAK2 (interleukin 1 receptor associated kinase 2)
- IRAK4 (interleukin 1 receptor associated kinase 4)
- IRF3 (interferon regulatory factor 3)
- IRF7 (interferon regulatory factor 7)
- MAP3K8 (mitogen-activated protein kinase kinase kinase 8)
- MYD88 (MYD88 innate immune signal transduction adaptor)
- TAB1 (TGF-beta activated kinase 1 (MAP3K7) binding protein 1)
- TAB2 (TGF-beta activated kinase 1 (MAP3K7) binding protein 2)
- TBK1 (TANK binding kinase 1)
- TIRAP (TIR domain containing adaptor protein)
- TLR1 (toll like receptor 1)
- TLR2 (toll like receptor 2)
- TLR3 (toll like receptor 3)
- TLR4 (toll like receptor 4)
- TLR6 (toll like receptor 6)
- TLR7 (toll like receptor 7)
- TLR8 (toll like receptor 8)
- TLR9 (toll like receptor 9)
- TRAF3 (TNF receptor associated factor 3)
- TRAF6 (TNF receptor associated factor 6)

Gene set: PMC2907574__F4
Inhibition of host signalling pathways by VACV members of A46 and related families (Pathway Figure Optical Character Recognition, )
Study: PMC2907574
Link: https://pfocr.wikipathways.org/figures/PMC2907574__F4.html
